Set: muscle pioneer
Species: Danio rerio
Database: FishEnrichr library Phenotype GeneRIF Predicted zscore
Set type: genes predicted for the term from their co-expression with genes already linked to it

Genes (100):
actc2, actn3a, akt2, amotl2a, ascl1b, boc, cav1, cav3, cdh2, cdkn1ca, cdon, cemip2, chrnd, cmlc1, col11a2, col18a1a, col4a5, col4a6, cxcl12b, dla, dld, dtnba, dusp6, epha4a, ewsr1a,
fgfr2, flncb, foxc1a, fras1, frem1b, frem3, fzd2, fzd7a, gas6, gata5, gatm, gli2a, gli2b, gpc4, gpib, hoxd4a, hspb7, igf2bp1, isl2a, jam3b, krt8, lama5, lamb1a, lfng, lrrc39,
mdka, mef2ca, meis1b, meis3, meox1, msrb3, mustn1b, myh10, mylpfa, naca, net1, neurog1, ngs, notch3, nppa, nppb, nr2f1a, pitx3, plod1a, pou3f2b, ppp2r3a, ptch2, rab11a, rock2a, rpl36,
rpl5a, sec31a, serpinh1b, shhb, six3b, slit3, smad1, smo, smyd1b, smyhc1, sparc, stac3, tfap2a, tnni2a.4, tnnt2a, tnnt3a, trim63a, unc45b, vdac2, wls, wnt5b, yap1, ybx1, zeb1b, znf503
